Disease: pheochromocytoma/paraganglioma syndrome 7
Species: Homo sapiens
Database: Alliance of Genome Resources disease annotations
Description: A paraganglioma characterized by the development of neuroendocrine neoplasms, known as paragangliomas that has material_basis_in heterozygous mutation in the DLST gene on chromosome 14q24.
Identifier: DOID:0061222
Synonyms: DLST-RELATED CONDITION; Paragangliomas 7; PGL7; PPGL7
Parent terms: is a Hereditary Paraganglioma-Pheochromocytoma Syndromes
Evidence codes: IAGP association of genotype and phenotype

Associated genes (1):
- DLST (dihydrolipoamide S-succinyltransferase): implicated, IAGP
